Organism: Homo sapiens
Source: Probes & Drugs

Targets (6):
- PDE3A (phosphodiesterase 3A): biochemical pActivity 7.1
- PDE3B (phosphodiesterase 3B): biochemical pActivity 7.1
- PDE4A (phosphodiesterase 4A): biochemical pActivity 7.54
- PDE4B (phosphodiesterase 4B): biochemical pActivity 7.54
- PDE4C (phosphodiesterase 4C): biochemical pActivity 7.54
- PDE4D (phosphodiesterase 4D): biochemical pActivity 7.54

Compound: INDOLIDAN
